Cyclophilin peptidylprolyl isomerases (PPI)
Homo sapiens, HGNC gene groups

Cyclophilins are a family of proteins from vertebrates and other organisms that bind to cyclosporine, an immunosuppressant which is usually used to suppress rejection after internal organ transplants. These proteins have peptidyl prolyl isomerase activity, which catalyzes the isomerization of peptide bonds from trans form to cis form at proline residues and facilitates protein folding.  Cyclophilin A is a cytosolic and highly abundant protein. The protein belongs to a family of isozymes, including cyclophilins B and C, and natural killer cell cyclophilin-related protein. Major isoforms have been found throughout the cell, including the ER, and some are even secreted. References: PMID:20676357.

Identifier: HGNC group 909
Parent terms: subgroup of Immunophilins

Members (19):
- CWC27 (CWC27 spliceosome associated cyclophilin)
- LRR1 (leucine rich repeat protein 1)
- NKTR (natural killer cell triggering receptor)
- PPIA (peptidylprolyl isomerase A)
- PPIB (peptidylprolyl isomerase B)
- PPIC (peptidylprolyl isomerase C)
- PPID (peptidylprolyl isomerase D)
- PPIE (peptidylprolyl isomerase E)
- PPIF (peptidylprolyl isomerase F)
- PPIG (peptidylprolyl isomerase G)
- PPIH (peptidylprolyl isomerase H)
- PPIL1 (peptidylprolyl isomerase like 1)
- PPIL2 (peptidylprolyl isomerase like 2)
- PPIL3 (peptidylprolyl isomerase like 3)
- PPIL4 (peptidylprolyl isomerase like 4)
- PPIL6 (peptidylprolyl isomerase like 6)
- PPWD1 (peptidylprolyl isomerase domain and WD repeat containing 1)
- PTPA (protein phosphatase 2 phosphatase activator)
- RANBP2 (RAN binding protein 2)
